Organism: Homo sapiens
Source: GenCC gene-disease validity submissions

Genes (1):
- PPP2R3C (protein phosphatase 2 regulatory subunit B''gamma): supportive (autosomal recessive, Orphanet) PMID:34750818

Disease: XY type gonadal dysgenesis-associated anomalies syndrome
Identifier: MONDO:0009302
